# X-linked juvenile retinoschisis 1

Organism: Mus musculus
Source: Alliance of Genome Resources disease annotations
Evidence codes: IEA electronic annotation; TAS traceable author statement

A retinoschisis characterized by schisis (splitting) of the neural retina leading to reduced visual acuity in males due that has material basis in the RS1 gene on chromosome Xp22.

Associated genes (1):
- Rs1 (retinoschisis (X-linked, juvenile) 1 (human)): implicated, TAS (Rs1<tm1Sie>) PMID:15326152; TAS (Rs1<em1Fegu>) PMID:29379415; TAS (Rs1<tmgc1>) PMID:16088326; 4 more | implicated via orthology, IEA based on RS1 (Hsa)

Identifier: DOID:0060763
Synonyms: congenital X-linked retinoschisis; juvenile retinoschisis, X chromosome-linked; RS1; X-linked juvenile retinoschisis; X-linked retinoschisis; XLRS
Parent terms: is a X-linked recessive disease; is a retinoschisis
